# Gerstmann-Straussler-Scheinker syndrome

Organism: Mus musculus
Source: Alliance of Genome Resources disease annotations
Evidence codes: IEA electronic annotation; TAS traceable author statement

A prion disease characterized by adult onset of memory loss, dementia, ataxia, and pathologic deposition of amyloid-like plaques in the brain.

Associated genes (1):
- Prnp (prion protein): implicated, TAS (Tg(Prnp*P101L)2247Sbp) PMID:8698234; TAS PMID:8698234; TAS (Tg(Prnp*P101L)2862Sbp) PMID:8698234; 3 more | implicated via orthology, IEA based on PRNP (Hsa)

Shown not to apply (1):
- Prnp : not implicated, TAS (Prnp<tm1Rcm>) PMID:9462739; TAS (Prnp<tm1Edin>) PMID:10581259; TAS (Prnp<tm1Cwe>) PMID:1373228

Identifier: DOID:4249
Synonyms: cerebellar ataxia, progressive dementia, and amyloid deposits in CNS; cerebral amyloidosis with spongiform encephalopathy; Gerstmann-Straussler disease; Gerstmann-Straussler diseases; Gerstmann-Straussler inherited spongiform encephalopathy; Gerstmann-Straussler-Scheinker disease
Parent terms: is a dementia; is a prion disease; is a Nervous System Heredodegenerative Disorders
